isopentenyl diphosphate biosynthetic process
Homo sapiens, Gene Ontology annotations

The chemical reactions and pathways resulting in the formation of isopentenyl diphosphate, an isomer of dimethylallyl diphosphate and the key precursor of all isoprenoids.

Identifier: GO:0009240
Synonyms: IPP biosynthesis; IPP biosynthetic process; isopentenyl diphosphate anabolism; isopentenyl diphosphate biosynthesis; isopentenyl diphosphate formation; isopentenyl diphosphate synthesis
Parent terms: is a phospholipid biosynthetic process; is a isopentenyl diphosphate metabolic process; part of isoprenoid biosynthetic process
Child terms with annotated genes: isopentenyl diphosphate biosynthetic process, mevalonate pathway (5)
Aspect: biological process
Evidence codes: IBA biological aspect of ancestor

Genes annotated directly (2):
- IDI1 (isopentenyl-diphosphate delta isomerase 1): involved in, IBA
- IDI2 (isopentenyl-diphosphate delta isomerase 2): involved in, IBA

Further genes annotated to more specific terms (5):
- MVD (mevalonate diphosphate decarboxylase)
- MVK (mevalonate kinase)
- HMGCS1 (3-hydroxy-3-methylglutaryl-CoA synthase 1)
- PMVK (phosphomevalonate kinase)
- HMGCR (3-hydroxy-3-methylglutaryl-CoA reductase)
